Organism: Gallus gallus
Source: Gene Ontology annotations
Aspect: molecular function
Evidence codes: IEA electronic annotation

Genes annotated directly (3):
- KITLG (KIT ligand): enables, IEA
- SH2B3 (SH2B adaptor protein 3): enables, IEA
- SPRED1 (sprouty related EVH1 domain containing 1): enables, IEA

GO term: stem cell factor receptor binding
Binding to a stem cell factor receptor (SCFR), a type III transmembrane kinase receptor.
Identifier: GO:0005173
Synonyms: SCFR binding
Parent terms: is a cytokine receptor binding
